Organism: Gallus gallus
Source: Gene Ontology annotations
Aspect: cellular component
Evidence codes: IEA electronic annotation

Genes annotated directly (1):
- TMEM173 (transmembrane protein 173): part of, IEA

GO term: STING complex
A protein dimer containing two STING monomers. It binds cyclic purine di-nucleotides. Activation of the sting complex by 2',5'-3'-5'-cyclic GMP-AMP activates nuclear transcription factor kB (NF-kB) and interferon regulatory factor 3 (IRF3) which then induce transcription of the genes encoding type I IFN and cytokines active in the innate immune response.
Identifier: GO:1990231
Synonyms: stimulator of interferon genes complex
Parent terms: is a membrane protein complex; part of cytoplasmic vesicle membrane
